HEXIM1 (HEXIM P-TEFb complex subunit 1)
Homo sapiens, TFLink, small-scale evidence

Targets (2):
- VEGFA (vascular endothelial growth factor A): chromatin immunoprecipitation assay, inferred by curator [GTRD, ReMap, TRRUST]; PMID 29126285, 29087512, 20453883, 27924024
- CCND1 (cyclin D1): chromatin immunoprecipitation assay, inferred by curator [ReMap, TRRUST]; PMID 29087512, 29126285, 18757415
